Organism: Homo sapiens
Source: Enrichr library Rummagene signatures
Set type: gene sets mined from supplementary tables of open-access papers
Resource: https://rummagene.com/

Labelled up (19):
SETX, ATP2B1, PLXNA4, SLC11A2, EMP2, VAV3, LPAR1, EPHB2, DOCK2, CAMK1D, NPC2, TLN1, TIMP3, ARHGAP35, AXL, CHI3L1, RAB12, NFIB, SDC4

Gene list: PMC9538974-JCB 202111137 TableS3.xlsx-AD16 EX527 Up Genes GO BP-Unnamed 80
Study: PMC9538974
